Organism: Homo sapiens
Source: Enrichr library GeDiPNet 2023
Set type: genes associated with a disease
Resource: http://gedipnet.bicnirrh.res.in/

Genes (27):
TMOD1, ARID1A, TP53, FOXP1, SMAD4, KHDRBS2, APOB, ALDH1A2, PIK3CA, MEG8, SPART, BARX1, CRTC1, GDF7, DOCK2, CEP72, OR12D3, PTGS2, TPPP, TLR4, CFTR, CDKN2A, MSRA, ELMO1, OR5V1,
NELL1, ASZ1

Set: Esophageal Cancer
